UGC codon-amino acid adaptor activity
Candida dubliniensis CD36, Gene Ontology annotations

A triplet codon-amino acid adaptor activity that recognizes a UGC codon.

Identifier: GO:0033414
Synonyms: TGC codon-amino acid adaptor activity
Parent terms: is a triplet codon-amino acid adaptor activity
Aspect: molecular function
Evidence codes: ISM sequence model

Genes annotated directly (2):
- tC(GCA)1: enables, ISM PMID:9023104
- tC(GCA)2: enables, ISM PMID:9023104
